Gene list: abnormal pr interval
Species: Mus musculus (genes given as human orthologs)
Database: Harmonizome dataset MPO Gene-Phenotype Associations
Description: anomaly in the length of time between the beginning of atrial depolarization and the beginning of ventricular depolarization, measured by the interval from the beginning of the P wave to the beginning of the QRS complex (Mammalian Phenotype Ontology, MP_0003901)
Link: http://www.informatics.jax.org/searches/Phat.cgi?id=MP:0003901
Set type: phenotype
Association: gene-phenotype associations from phenotyping studies of knockout mice
Measurement: association by various assays depending on phenotype

Genes (22):
- CACNA1D (calcium voltage-gated channel subunit alpha1 D)
- DMPK (DM1 protein kinase)
- EGFR (epidermal growth factor receptor)
- EMD (emerin)
- EPHA3 (EPH receptor A3)
- EYA3 (EYA transcriptional coactivator and phosphatase 3)
- GJA1 (gap junction protein alpha 1)
- GJA5 (gap junction protein alpha 5)
- GJD3 (gap junction protein delta 3)
- HADHB (hydroxyacyl-CoA dehydrogenase trifunctional multienzyme complex subunit beta)
- IGHMBP2 (immunoglobulin mu DNA binding protein 2)
- KCNQ1 (potassium voltage-gated channel subfamily Q member 1)
- KEL (Kell metallo-endopeptidase (Kell blood group))
- LMNA (lamin A/C)
- MIR208A (microRNA 208a)
- MMP7 (matrix metallopeptidase 7)
- NKX2-5 (NK2 homeobox 5)
- SCN5A (sodium voltage-gated channel alpha subunit 5)
- SYNE1 (spectrin repeat containing nuclear envelope protein 1)
- TBX3 (T-box transcription factor 3)
- TBX5 (T-box transcription factor 5)
- VEGFB (vascular endothelial growth factor B)
